SW948
Homo sapiens, Harmonizome dataset GDSC Cell Line Gene Expression Profiles

Set type: cell line
Association: gene-cell line associations by differential expression of gene across cell lines
Measurement: gene expression by microarray

High expression (206):
HDHD3, ACTR1B, RPIA, HBA1, HBA2, GIGYF2, SLC35D2, AVL9, OTC, COX5B, SLC26A6, OLFM4, NEK3, PCK1, SPR, CYP2B6, CUL4A, SERPINB6, RAB20, IMPDH1, KCNQ1, LGALS4, HAAO, BCL2L14, ATP7B,
CRYL1, MGAT5, FABP1, USH1C, UCKL1, RPAIN, POF1B, GPR35, HSDL2, BTNL3, ING1, ABR, CCDC93, CNNM4, BTBD2, UFM1, SEMG1, AKAP1, MLEC, MICU2, SLC25A15, IFT88, FANCC, DTX2, VPS13A,
SLC12A9, MLXIPL, ABCA2, MYO15B, CANT1, AAMP, RHOB, CYP2B7P, NR1I2, ARSL, ABHD11, CDX2, IHH, OSBPL2, KDM5C, ARHGAP32, TMEM63A, PLEKHG6, PCYT2, NSUN7, TAF4, MEP1A, ERN2, ASL, CDC14B,
PTGES2, RUNDC3B, ANKH, TRIM15, SH3YL1, ESRRA, PREP, NHERF4, RNF43, CERS6, ABCB1, JRKL, CTDSPL, APOBEC1, CDX1, POLR1D, DLEU1, FABP2, HES1, MIPEP, ACADS, GUCY2C, CDK8, TCTA, HYAL3,
GSTK1, HEPH, VIL1, SLC11A2, CLUH, N4BP2L2, VIPR1, GALNT12, SUCLG1, LRRC2, MPHOSPH8, ACOT8, DOCK6, FBXL8, PLEKHJ1, MUC3B, UTP14C, ACY1, LY6G6D, GSK3A, LAD1, EPS8L3, USP12, ATP10B, GPA33,
ZDHHC3, UNC93A, SNX5, PILRB, STAP2, CAPN5, RALGPS1, AMACR, KLF2, NAA80, PIP5K1B, SLC29A2, TRIM31, SECISBP2, KLHL23, XIST, HOOK2, ETS2, NCOR1, ZFP36, UPF3A, PLCH1, TNK2, TM4SF5, FOXJ1,
EPHA1, CFTR, SRPK1, LRP4, PMPCA, STK24, SH2D3A, STK25, TSC22D1, MUC13, CDHR5, DPEP1, ROCK2, EPHB4, GTPBP6, MNT, SLC25A6, SIGIRR, CARMIL1, HNF1A, SP3, ITGA6, PRR13, MYO1A, NCOA6,
EPHB3, DNM2, CALML4, GATA6, NAA16, CBLC, SLC5A1, EPHB2, ACF, LRCH1, FBXO46, CEACAM1, STX5, NCLN, RRP9, IER2, TMEM92, EHHADH, GRTP1, SEMA4G, PUDP, KCNV1, MED14, TBC1D4, SLC3A1,
MTMR6, SPINK4, ACAA1, CLDN3, ARHGEF10L, SMARCD2

Low expression (144):
ZNF419, IFNA8, MINDY2, DCLRE1C, NME7, ADAM2, PLS3, SIGLEC15, HHAT, TRPM1, FZD10, NIPSNAP2, OLIG2, CHST11, SLAMF7, FAM234B, PLCL1, RFPL1, BRIP1, ATG14, RIT1, UROD, PAPPA, FMO3, ADAM10,
PGK2, RHD, PLG, KLRG1, HACD3, KYNU, NNAT, PRDM5, GCNT2, EXTL1, KCND1, PSMD10, TCEA2, RAB31, GALNT10, F8, EGFL6, TAF1B, BCAS2, HSD17B6, MIP, PEG3, UBE2L6, PSMC6, SENP7,
HSPB3, ST3GAL6, TTLL1, VAMP7, GNAT3, SOS2, COL13A1, CEP170, HAND1, PURG, DTX3, FTO, CRYBA4, NR3C1, THAP9, SSBP2, MC1R, IFI6, ENY2, ATP6V1G2, MCTP1, SUPT4H1, RDX, SKP1, IGLC1,
LRRC17, FERMT2, VAX2, SEC22A, SLC66A1, CDC50A, IFIT3, COPS4, P3H1, GABARAPL2, REC8, CSGALNACT2, CCL2, MS4A12, FAM76A, IGLV6-57, CREM, THBS4, NUDT6, GPNMB, SS18, PNMA1, SIRPA, ROR2, FETUB,
AP1G1, PAPOLB, ECD, VBP1, HCFC1R1, CHST10, EXOSC9, EID1, MAP9, FXR1, PEX5L, FKRP, FCHO1, CLEC7A, SOCS1, SCNM1, JCAD, MBTPS1, RASGRP3, GAMT, CYP24A1, GOLT1B, CYRIB, PCDHGC3, LAIR2,
ENTPD7, PTPRD, MED6, RIOK2, USP14, MPI, KIFC3, HLA-DQB1, GNB5, VNN1, ABHD8, ROBO3, AVPR2, PCSK1N, AGPAT4, PSMB2, MAML3, APOL1, CDK14
